Fatty replacement of skeletal muscle
Homo sapiens, DisGeNET, all sources

UMLS: C4021082
Class: Finding

Score 0.1 to 0.3 (17):
- COL6A1 (collagen type VI alpha 1 chain)
- FKTN (fukutin)
- HNRNPA1 (heterogeneous nuclear ribonucleoprotein A1)
- HNRNPA2B1 (heterogeneous nuclear ribonucleoprotein A2/B1)
- ITGA7 (integrin subunit alpha 7)
- NEB (nebulin)
- VCP (valosin containing protein)
- MYOT (myotilin)
- GNE (glucosamine (UDP-N-acetyl)-2-epimerase/N-acetylmannosamine kinase)
- DNAJB6 (DnaJ heat shock protein family (Hsp40) member B6)
- POMT1 (protein O-mannosyltransferase 1)
- PNPLA2 (patatin like domain 2, triacylglycerol lipase)
- FKRP (fukutin related protein)
- MYH14 (myosin heavy chain 14)
- FLAD1 (flavin adenine dinucleotide synthetase 1)
- ANO5 (anoctamin 5)
- CRPPA (CDP-L-ribitol pyrophosphorylase A)
